Organism: Homo sapiens
Source: miEAA, GO Annotations indirect mature

microRNAs (6):
hsa-miR-16-5p hsa-miR-124-3p hsa-miR-345-5p hsa-miR-874-3p hsa-miR-615-3p hsa-miR-30a-5p

microRNA set: 2',3'-cyclic-nucleotide 3'-phosphodiesterase activity (GO:0004113)
